hsa-miR-4326
Homo sapiens, Harmonizome dataset MiRTarBase microRNA Targets

Link: http://mirtarbase.mbc.nctu.edu.tw/php/detail.php?mirtid=MIRT052836
Set type: microRNA
Association: target gene-microRNA associations from low-throughput or high-throughput microRNA targeting studies
Measurement: association by data aggregation

Genes (8):
- AQR (aquarius intron-binding spliceosomal factor)
- CLTC (clathrin heavy chain)
- CUL2 (cullin 2)
- G3BP2 (G3BP stress granule assembly factor 2)
- GMPPA (GDP-mannose pyrophosphorylase A)
- MLST8 (MTOR associated protein MLST8)
- POMGNT2 (protein O-linked mannose N-acetylglucosaminyltransferase 2 (beta 1,4-))
- TMEM120B (transmembrane protein 120B)
